Transcription factor: ZNF208 (zinc finger protein 208)
Species: Homo sapiens
Database: ChEA3 tissue library, hematopoietic
Content: genes co-expressed with the factor in samples of this tissue

Co-expressed genes (300):
CTD-2537L20.1, CNN2P2, AP000457.2, NIPA2P4, RP11-192C21.3, MTCYBP6, ZNF705CP, OR9P1P, RP11-737G21.1, GRAMD4P5, RP5-961K14.1, TMEM82, RP11-613M5.1, LHFPL4, RP5-903E17.2, PRAMEF26, AC013410.2, AC018696.1, RP11-861L17.2, EFNA5, RBMS1P1, ADIG, RP1-169I5.4, C11orf91, DAZ3,
GRM2, EEF1DP1, CYP11B2, AC004022.7, RP11-758H6.1, RP11-44I10.5, GRM3, BRD9P1, RP4-761I2.5, PRAMEF27, EPB41L4B, SHMT1P1, PPP1R26P5, OR10G8, AC034198.7, ATP2A1, RP11-320N7.1, GSTA1, DAZ1, GRPEL2P1, CTD-2197M16.1, SQSTM1P1, CBY3, ZDHHC4P1, DEFB121,
PRAMEF9, GSTA12P, LRP4, DENND2B, AK4P5, PLAAT3, EIF4BP6, SLC22A24, OR52M1, DAZ2, RP11-331H2.4, DCP1B, LYSMD4, ABCD1P5, KRTAP19-2, IMP3P1, OR10A7, NAV2, MEGF11, FTLP13, NMS, RP11-15E1.6, SURF6P1, RP11-416K24.1, RP11-751L19.1,
EIF1P2, ENPP7P3, RP11-1109M24.15, GU182351.6, SAR1A, HSD11B1, SNCAIP, KBTBD12, PRAMEF25, RP11-154D6.2, CFL1P4, OR7C1, KALRN, AC171558.3, ZNF547, GUCY2C, POLE, RP11-149P14.1, CCDC183, DEFA6, GU182353.1, A4GNT, HNRNPA3P2, SIGLEC17P, GHSR,
KIF17, PIK3R6, TSPY20P, RP11-244K5.6, ADGRV1, UBE2V1P11, RP11-415H23.4, DPEP2, PLA2G2E, EPYC, TNFSF11, KB-1562D12.2, COX16, PAICSP1, KRT18P14, OR52L1, SSX6P, OR4L1, NME5, KRTAP6-2, RAB40B, KIAA0319, RP11-639F1.3, PTGDR, NCAM1,
RP11-109M19.4, PIP5K1A, RP11-57C19.2, OR1A2, SIGLEC1, IL22RA2, RP11-844P9.4, CTD-3187F8.6, RP11-467J12.2, CFAP210, TNFRSF11A, FTH1P26, UCMA, RP11-76E16.2, ENPP7P5, CABP2, ZNF646P1, BICC1, RPSAP54, FABP7P1, TMEM143, SPMIP10, MBD3L1, RP11-26C10.1, TYR,
GEMIN2P2, THEM7P, HMGB3P2, RP11-548K12.4, RP11-2H8.4, OR5I1, COL6A6, HEPHL1, MRPS18C, ZIC3, GREB1L, MYF5, CCNQP2, TPGS1, AC144838.3, RP11-190A12.7, GAPDHP34, RP11-665C14.1, RP11-248C1.4, DNAJA1P1, IL1RAPL1, EXOC1, SNRPFP4, GADL1, AF213884.1,
AC096775.2, RP11-205M3.1, TAAR2, TRBV5-5, DAZ4, PPIL1P1, SERPINA3, RPS6KL1, MEP1A, PEX26, ATP5MFP1, ZNG1A, ARHGEF39, ONECUT1, SLC31A1P1, HUNK, DYDC1, RP11-864I4.1, CCDC170, HYDIN, TM2D2, SLC19A4P, SLITRK5, DSG3, CDH6,
UBXN7, FAM151A, IPO11, MRPS17P1, RP11-551L14.4, TMEM207, FGF4, CDHR3, GNRHR2, KIF6, ZNF335, MYRFL, SSX9P, MLN, RP11-1166P10.6, RP11-108F14.1, CCDC162P, CACNA2D1, GDPD4, RPS3AP47, NUDT16L2P, AC123900.2, RP11-568K15.1, ERVW-1, ZNF483,
SPATA22, NLRP8, NLRC3, PGBD5, SLC39A12, NTRK3, PIPOX, RP11-402K9.1, GOLGA6D, SSX2, CCDC30, ZNF385D, SRD5A1, PTGES3P2, THAP6, SEPHS1, HOXD12, RP11-310N16.1, CLIP1, SBNO1, ADAM32, WDPCP, RP5-1128N12.2, CLN5, RBM22P4,
TRIM4, FABP12, ABLIM1, CTD-2200P10.1, DNAJC28, RP11-255H23.2, DEFB107A, PCDHB2, WTIP, SAPCD2P2, SLC38A7, OR2AM1P, MARVELD3, DEFB107B, SHF, IGHVII-30-43, RP11-507M3.1, DNAJB8, CHST12, TEKT2, C2CD2L, FGF13, RP11-449H3.1, DGKH, OR1B1,
CTD-2521M24.4, C6orf141, SYT13, SSTR2, TSPAN10, B3GAT1, MRPS5, SPDYE7P, PTPRG, PTPN3, GSDMB, SYTL2, AL022237.3, HCK, KRT4, ADH1B, RP11-15J10.8, RP11-395C3.1, RPL37P3, ZNF843, A2ML1, IFNA13, TACC2, DNAH11, STPG1
